microglial cell proliferation (GO:0061518)
Homo sapiens, miEAA, GO Annotations indirect mature

microRNAs (79):
- hsa-miR-6751-5p
- hsa-miR-7110-3p
- hsa-miR-15b-5p
- hsa-miR-1275
- hsa-miR-7109-5p
- hsa-miR-520a-5p
- hsa-miR-6873-3p
- hsa-miR-3612
- hsa-miR-4505
- hsa-miR-6803-5p
- hsa-miR-3175
- hsa-miR-4706
- hsa-miR-27b-3p
- hsa-miR-5586-3p
- hsa-miR-7152-3p
- hsa-miR-4731-5p
- hsa-miR-3191-5p
- hsa-miR-6791-5p
- hsa-miR-3116
- hsa-miR-1237-5p
- hsa-miR-873-5p
- hsa-miR-6838-5p
- hsa-miR-21-5p
- hsa-miR-890
- hsa-miR-571
- hsa-miR-525-5p
- hsa-miR-650
- hsa-miR-1286
- hsa-miR-4488
- hsa-miR-15a-5p
- hsa-miR-424-5p
- hsa-miR-6777-5p
- hsa-miR-6846-5p
- hsa-miR-6824-3p
- hsa-miR-34a-5p
- hsa-miR-8085
- hsa-miR-4254
- hsa-miR-4443
- hsa-miR-6731-5p
- hsa-miR-3678-3p
- hsa-miR-3659
- hsa-miR-4697-5p
- hsa-miR-6848-5p
- hsa-miR-4749-5p
- hsa-miR-4661-3p
- hsa-miR-1228-5p
- hsa-miR-490-5p
- hsa-miR-18a-3p
- hsa-miR-4665-5p
- hsa-miR-2681-3p
- hsa-miR-3688-3p
- hsa-miR-5093
- hsa-miR-2467-3p
- hsa-miR-4722-5p
- hsa-miR-16-5p
- hsa-miR-425-5p
- hsa-miR-7855-5p
- hsa-miR-4292
- hsa-miR-4308
- hsa-miR-518c-5p
- hsa-miR-6764-3p
- hsa-miR-6884-5p
- hsa-miR-6817-3p
- hsa-miR-605-5p
- hsa-miR-922
- hsa-miR-2861
- hsa-miR-5787
- hsa-miR-330-5p
- hsa-miR-326
- hsa-miR-4259
- hsa-miR-485-5p
- hsa-miR-6889-5p
- hsa-miR-497-5p
- hsa-miR-195-5p
- hsa-miR-4486
- hsa-miR-25-5p
- hsa-miR-17-5p
- hsa-miR-3152-3p
- hsa-miR-4781-5p
